Transcription factor: ISW2 (DNA translocase)
Species: Saccharomyces cerevisiae
Database: TFLink, small- and large-scale evidence

Targets (291):
ACE2, ACS2, ADE1, ADY2, AIM25, ALK1, APL4, APT2, ARO3, ARO8, ARX1, ATG33, ATG36, ATP1, ATP25, BBC1, BNI1, BSD2, BUD14, BUD21, BUR6, CAT2, CAT8, CBF2, CBT1,
CCT4, CCW22, CDC14, CDC6, CIN1, CIS1, CLB2, CLB5, CLC1, CLU1, COS111, CPA2, CRH1, CSM4, CSR2, CUS1, CYM1, CYT2, DAS1, DIN7, DSF1, DUG2, DUR1, EAF1, ECM2,
ELO1, ENT3, ERG1, ERG29, ERG7, EXG1, FCF1, FMT1, FRT2, FYV6, GAL1, GAL10, GAT3, GCD6, GDH1, GDH2, GEA2, GEX2, GIC1, GIS4, GLC3, GLD1, GLK1, GNT1, GON7,
GPI12, GRX3, GTO3, HAA1, HAS1, HEF3, HFM1, HHY1, HIT1, HKR1, HMG2, HOP2, HSC82, HSP12, HXK2, HXT1, HXT13, HXT5, HXT8, ILV5, IMA5, IMD2, IML1, IRC15, ITC1,
IXR1, KEX1, KIN82, KIP1, KNS1, KRE33, LCB1, LDS2, LEU2, LIA1, LOT6, LSM4, LYS1, MAL31, MAL32, MAL33, MCK1, MDH1, MDJ1, MEI5, MET17, MET5, MIG2, MLP1, MNN4,
MPS3, MRPL27, MRPS18, MSC6, MSH4, MTH1, MYO4, NCB2, NDC80, NDJ1, NMA1, NOT3, NOT5, NPL3, NPR3, NRG1, NRT1, NUS1, OAC1, OAF1, OCA5, PAN6, PAU10, PAU15, PCM1,
PDI1, PDR10, PDR15, PEX1, PFS1, PGA3, PGM1, PHO92, PLM2, PLN1, PMD1, PMT3, PNS1, POB3, POP4, PRB1, PRC1, PRE1, PRE4, PRX1, PSK2, PTR3, PUP2, PUT4, PYC1,
RAD2, RAD53, RAD54, RAD7, RCK1, REC8, RGI2, RGM1, RHB1, RIB5, RIM101, RIM4, RIT1, RKR1, RMR1, RNH203, RNR3, ROT1, RPL37B, RPL40B, RPL43B, RPM2, RPS18A, RPT2, RRD2,
RRN11, RRN6, RRP7, RRT12, RRT15, RRT6, RSM26, RSM7, SCS7, SCT1, SEC7, SEM1, SGA1, SGT2, SKI7, SNA3, SNC2, SNX4, SOL2, SOL4, SOM1, SRX1, SSB1, SSK22, STE5,
STE6, SUM1, SVP26, SWI1, SWI4, TAD1, TCM62, TDA1, TDA4, TEN1, TFB1, TFB2, THI7, TIM13, TIP20, TMA10, TNA1, TRM12, TY1A-A, TY1A-DR2, TY1A-DR3, TY1A-ML1, TY1A-ML2, TY1A-NL1, TY1A-OL,
TY1A-OR, TY1A-PL, TY1A-PR1, TY1B-DR3, TY1B-ML1, TY1B-ML2, TY1B-NL1, TY1B-OL, TY1B-OR, TY1B-PL, TY1B-PR1, TY2A-DR1, TY2A-DR3, TY2A-F, TY2B-DR1, TY2B-DR3, TY2B-F, TY4A-J, UBP10, UBP9, UFO1, UTP20, UTP22, UTP5, UTP6,
VBA5, VPS30, VPS71, VRG4, WIP1, WSC4, XBP1, YAT1, YCS4, YEF1, YHK8, YHM2, YIG1, YKU70, YME2, YMR1
